Organism: Saccharomyces cerevisiae S288C
Source: Alliance of Genome Resources disease annotations
Evidence codes: IEA electronic annotation

Associated genes (1):
- SIN4 (Sin4p): implicated via orthology, IEA based on MED16 (Hsa)

Disease: Guillouet-Gordon syndrome
A syndrome characterized by intellectual disability, speech delay, and/or motor delay of variable severity associated with variable combinations of craniofacial defects, anomalies of the extremities, and heart defects that has material basis in homozygous or compound heterozygous mutation in the MED16 gene on chromosome 19p13.
Identifier: DOID:0070794
Synonyms: GGNS
Parent terms: is a autosomal recessive disease; is a intellectual disability; is a syndrome; is a Language Development Disorders; is a Motor Disorders
